interleukin-23 receptor complex
Mus musculus, Gene Ontology annotations

A protein complex that binds interleukin-23 and that consists of, at a minimum, a dimeric interleukin and its two receptor subunits as well as optional additional kinase subunits.

Identifier: GO:0072536
Synonyms: IL-23 receptor complex
Parent terms: is a plasma membrane signaling receptor complex
Aspect: cellular component
Evidence codes: IBA biological aspect of ancestor; IDA direct assay; IEA electronic annotation; ISO sequence orthology; NAS non-traceable author statement

Genes annotated directly (6):
- Il12rb1 (interleukin 12 receptor, beta 1): part of, IDA PMID:11114383; IEA; ISO
- Jak2 (Janus kinase 2): part of, NAS PMID:12023369; ISO
- Il12b (interleukin 12b): part of, ISO
- Tyk2 (tyrosine kinase 2): part of, NAS PMID:12023369; ISO
- Il23a (interleukin 23, alpha subunit p19): part of, ISO
- Il23r (interleukin 23 receptor): part of, IBA; IEA; ISO
